Organism: Homo sapiens
Source: DisGeNET, all sources
Class: Disease or Syndrome

Score below 0.1, mostly text-mined (6):
- GP6 (glycoprotein VI platelet)
- GAS6 (growth arrest specific 6)
- F2 (coagulation factor II, thrombin)
- F5 (coagulation factor V)
- PLG (plasminogen)
- PEAR1 (platelet endothelial aggregation receptor 1)

Disease: Sticky platelet syndrome
UMLS: C2609046
